# Hsp70 protein binding

Organism: Drosophila melanogaster
Source: Gene Ontology annotations
Aspect: molecular function
Evidence codes: IBA biological aspect of ancestor; IDA direct assay; IEA electronic annotation; IPI physical interaction; ISS sequence or structural similarity

Binding to a Hsp70 protein, heat shock proteins around 70kDa in size.

Genes annotated directly (13):
- Fic (Fic domain-containing protein): enables, IPI with Hsc70-3 PMID:25395623; IPI with Hsc70-3 PMID:29089387; IEA
- Droj2 (DnaJ-like-2): enables, IEA
- STUB1 (STIP1 homology and U-box containing protein 1): enables, ISS PMID:10330192
- HIP (Hsc/Hsp70-interacting protein): enables, ISS; IBA
- HIP-R (Hsc/Hsp70-interacting protein related): enables, ISS; IBA
- mrj (mrj): enables, IEA
- CG8206 (uncharacterized protein): enables, ISS
- CG10565 (uncharacterized protein): enables, IEA; IBA
- spag (spaghetti): enables, ISS
- Su(var)205 (Suppressor of variegation 205): enables, IDA (happens during response to heat) PMID:20889714
- CG12379 (uncharacterized protein): enables, ISS (part of protein import into mitochondrial matrix; occurs in mitochondrial matrix; has input Hsc70-5)
- DnaJ-H (DnaJ homolog): enables, IEA
- Dpit47 (DNA polymerase interacting tpr containing protein of 47kD): enables, IDA PMID:11493638; IBA

Genes annotated directly: enables, IBA (5):
CG13926 CG15120 CG17349 CG30156 CG3061

Identifier: GO:0030544
Parent terms: is a heat shock protein binding; is a protein-folding chaperone binding
